Organism: Schizosaccharomyces pombe
Source: Gene Ontology annotations
Aspect: biological process
Evidence codes: IDA direct assay

Genes annotated directly (2):
- cka1 (serine/threonine protein kinase Cka1): involved in, IDA PMID:32878942
- cdc2 (cyclin-dependent protein kinase Cdk1/Cdc2): involved in, IDA PMID:32878942

Further genes annotated to more specific terms (9):
- ppk11 (PAK-like kinase Ppk11)
- skb1 (protein arginine N-methyltransferase Skb1)
- shk1 (PAK-like kinase Shk1)
- mob2 (protein kinase activator Mob2)
- gef1 (RhoGEF for Cdc42 (Gef1))
- mor2 (morphogenesis protein Mor2)
- orb6 (serine/threonine protein kinase Orb6)
- nak1 (PAK-like kinase Nak1)
- pmo25 (mo25 family protein Pmo25)

GO term: regulation of establishment or maintenance of bipolar cell polarity
Any process that modulates the frequency, rate or extent of establishment or maintenance of bipolar cell polarity.
Identifier: GO:2000099
Parent terms: is a regulation of establishment or maintenance of cell polarity
Regulates: regulates establishment or maintenance of bipolar cell polarity
Child terms with annotated genes: regulation of establishment or maintenance of bipolar cell polarity regulating cell shape (10)
